Organism: Xenopus laevis
Source: Alliance of Genome Resources disease annotations
Evidence codes: IEA electronic annotation

Associated genes (1):
- pigt.L (phosphatidylinositol glycan anchor biosynthesis class T L homeolog): implicated via orthology, IEA based on PIGT (Hsa)

Disease: multiple congenital anomalies-hypotonia-seizures syndrome 3
A multiple congenital anomalies-hypotonia-seizures syndrome that is characterized by neonatal hypotonia, lack of psychomotor development, seizures, dysmorphic features, and variable congenital anomalies involving the cardiac, urinary, and gastrointestinal systems and that has material basis in homozygous or compound heterozygous mutation in the PIGT gene on chromosome 20q13.
Identifier: DOID:0080140
Synonyms: GLYCOSYLPHOSPHATIDYLINOSITOL BIOSYNTHESIS DEFECT 7; GPIBD7; Light Fixation Seizure Syndrome; MCAHS3; M Syndrome
Parent terms: is a autosomal recessive disease; is a multiple congenital anomalies-hypotonia-seizures syndrome; is a retinitis pigmentosa; is a intellectual disability; is a Glycosylphosphatidylinositol Deficiency; is a Multiple Abnormalities
